Cell type: Plasma cell, Nasopharynx, Nasopharyngeal Cancer
Species: Homo sapiens
Database: CellMarker 2.0
Cell Ontology: CL:0000786
Papers: Dissecting the heterogeneity of the microenvironment in primary and recurrent nasopharyngeal carcinomas using single-cell RNA sequencing. Oncoimmunology 2022 (PMID 35096485) | Single-cell transcriptomics reveals regulators underlying immune cell diversity and immune subtypes associated with prognosis in nasopharyngeal carcinoma. Cell research 2020 (PMID 32686767)
Tissue: Nasopharynx
Condition: Nasopharyngeal Cancer

Marker genes (71):
- ARF4 (ARF GTPase 4): experiment (PMID 32686767)
- CD27 (CD27 molecule): experiment (PMID 32686767)
- CD38 (CD38 molecule): experiment (PMID 32686767)
- CD59 (CD59 molecule (CD59 blood group)): experiment (PMID 32686767)
- CD63 (CD63 molecule): experiment (PMID 32686767)
- CRELD2 (CRELD disulfide isomerase 2): experiment (PMID 32686767)
- DERL3 (derlin 3): experiment (PMID 32686767)
- DNAJB9 (DnaJ heat shock protein family (Hsp40) member B9): experiment (PMID 32686767)
- ERLEC1 (endoplasmic reticulum lectin 1): experiment (PMID 32686767)
- FKBP11 (FKBP prolyl isomerase 11): experiment (PMID 32686767)
- FKBP2 (FKBP prolyl isomerase 2): experiment (PMID 32686767)
- GSTP1 (glutathione S-transferase pi 1): experiment (PMID 32686767)
- HERPUD1 (homocysteine inducible ER protein with ubiquitin like domain 1): experiment (PMID 32686767)
- HLA-C (major histocompatibility complex, class I, C): experiment (PMID 32686767)
- HM13 (histocompatibility minor 13): experiment (PMID 32686767)
- HSP90B1 (heat shock protein 90 beta family member 1): experiment (PMID 32686767)
- HSPA5 (heat shock protein family A (Hsp70) member 5): experiment (PMID 32686767)
- IFI27 (interferon alpha inducible protein 27): experiment (PMID 32686767)
- IFI6 (interferon alpha inducible protein 6): experiment (PMID 32686767)
- ITM2C (integral membrane protein 2C): experiment (PMID 32686767)
- JCHAIN (joining chain of multimeric IgA and IgM): reported as IGJ; experiment (PMID 32686767)
- JSRP1 (junctional sarcoplasmic reticulum protein 1): experiment (PMID 32686767)
- JUN (Jun proto-oncogene, AP-1 transcription factor subunit): experiment (PMID 32686767)
- KDELR1 (KDEL endoplasmic reticulum protein retention receptor 1): experiment (PMID 32686767)
- KDELR2 (KDEL endoplasmic reticulum protein retention receptor 2): experiment (PMID 32686767)
- KRTCAP2 (keratinocyte associated protein 2): experiment (PMID 32686767)
- LGALS1 (galectin 1): experiment (PMID 32686767)
- LMAN1 (lectin, mannose binding 1): experiment (PMID 32686767)
- MANF (mesencephalic astrocyte derived neurotrophic factor): experiment (PMID 32686767)
- MYDGF (myeloid derived growth factor): reported as C19orf10; experiment (PMID 32686767)
- MZB1 (marginal zone B and B1 cell specific protein): experiment (PMID 32686767, 35096485)
- NEAT1 (nuclear paraspeckle assembly transcript 1): experiment (PMID 32686767)
- NPC2 (NPC intracellular cholesterol transporter 2): experiment (PMID 32686767)
- NUCB2 (nucleobindin 2): experiment (PMID 32686767)
- P4HB (prolyl 4-hydroxylase subunit beta): experiment (PMID 32686767)
- PDIA4 (protein disulfide isomerase family A member 4): experiment (PMID 32686767)
- PDIA6 (protein disulfide isomerase family A member 6): experiment (PMID 32686767)
- PIM2 (Pim-2 proto-oncogene, serine/threonine kinase): experiment (PMID 32686767)
- PPIB (peptidylprolyl isomerase B): experiment (PMID 32686767)
- PRDX4 (peroxiredoxin 4): experiment (PMID 32686767)
- PSAP (prosaposin): experiment (PMID 32686767)
- RABAC1 (Rab acceptor 1): experiment (PMID 32686767)
- RPN2 (ribophorin II): experiment (PMID 32686767)
- RRBP1 (ribosome binding protein 1): experiment (PMID 32686767)
- SDC1 (syndecan 1): experiment (PMID 32686767)
- SDF2L1 (stromal cell derived factor 2 like 1): experiment (PMID 32686767)
- SEC11C (SEC11 homolog C, signal peptidase complex subunit): experiment (PMID 32686767)
- SEC61B (SEC61 translocon subunit beta): experiment (PMID 32686767)
- SEC61G (SEC61 translocon subunit gamma): experiment (PMID 32686767)
- SELENOK (selenoprotein K): reported as SELK; experiment (PMID 32686767)
- SELENOM (selenoprotein M): reported as SELM; experiment (PMID 32686767)
- SELENOS (selenoprotein S): reported as VIMP; experiment (PMID 32686767)
- SLAMF7 (SLAM family member 7): experiment (PMID 32686767)
- SPCS1 (signal peptidase complex subunit 1): experiment (PMID 32686767)
- SPCS2 (signal peptidase complex subunit 2): experiment (PMID 32686767)
- SPCS3 (signal peptidase complex subunit 3): experiment (PMID 32686767)
- SRGN (serglycin): experiment (PMID 32686767)
- SSR3 (signal sequence receptor subunit 3): experiment (PMID 32686767)
- SSR4 (signal sequence receptor subunit 4): experiment (PMID 32686767)
- SUB1 (SUB1 regulator of transcription): experiment (PMID 32686767)
- TIMP1 (TIMP metallopeptidase inhibitor 1): experiment (PMID 32686767)
- TMBIM6 (transmembrane BAX inhibitor motif containing 6): experiment (PMID 32686767)
- TMED10 (transmembrane p24 trafficking protein 10): experiment (PMID 32686767)
- TMED2 (transmembrane p24 trafficking protein 2): experiment (PMID 32686767)
- TMED9 (transmembrane p24 trafficking protein 9): experiment (PMID 32686767)
- TMEM258 (transmembrane protein 258): experiment (PMID 32686767)
- TMEM59 (transmembrane protein 59): experiment (PMID 32686767)
- TNFRSF17 (TNF receptor superfamily member 17): experiment (PMID 32686767)
- TRAM1 (translocation associated membrane protein 1): experiment (PMID 32686767)
- TXNDC15 (thioredoxin domain containing 15): experiment (PMID 32686767)
- XBP1 (X-box binding protein 1): experiment (PMID 32686767, 35096485)
